Organism: Homo sapiens
Source: Alliance of Genome Resources disease annotations
Evidence codes: IAGP association of genotype and phenotype; IDA direct assay; IEA electronic annotation; IEP expression pattern

Associated genes (24):
- CSF2 (colony stimulating factor 2): marker via orthology, IEA based on Csf2 (Rno)
- CXCL1 (C-X-C motif chemokine ligand 1): marker via orthology, IEA based on Cxcl1 (Rno)
- NRG1 (neuregulin 1): marker via orthology, IEA based on Nrg1 (Rno)
- NGF (nerve growth factor): marker, IEP PMID:23028581 | marker via orthology, IEA based on Ngf (Rno) | implicated, IDA PMID:20227820
- ADRB2 (adrenoceptor beta 2): implicated, IAGP PMID:12442007
- MTOR (mechanistic target of rapamycin kinase): marker, IEP PMID:22738385
- CRP (C-reactive protein): marker, IEP PMID:21284020
- MAPK14 (mitogen-activated protein kinase 14): marker via orthology, IEA based on Mapk14 (Rno)
- CSF1 (colony stimulating factor 1): implicated, IDA PMID:22441309
- ERBB4 (erb-b2 receptor tyrosine kinase 4): marker via orthology, IEA based on Erbb4 (Rno)
- MKI67 (marker of proliferation Ki-67): marker, IEP PMID:21166752
- NOS2 (nitric oxide synthase 2): marker via orthology, IEA based on Nos2 (Rno)
- AIF1 (allograft inflammatory factor 1): marker via orthology, IEA based on Aif1 (Rno)
- CDK6 (cyclin dependent kinase 6): marker via orthology, IEA based on Cdk6 (Rno)
- CXCL11 (C-X-C motif chemokine ligand 11): marker via orthology, IEA based on Cxcl11 (Rno)
- CXCL3 (C-X-C motif chemokine ligand 3): marker via orthology, IEA based on Cxcl1 (Rno)
- CXCL2 (C-X-C motif chemokine ligand 2): marker via orthology, IEA based on Cxcl1 (Rno)
- VEGFA (vascular endothelial growth factor A): marker via orthology, IEA based on Vegfa (Rno)
- VCAM1 (vascular cell adhesion molecule 1): marker, IEP PMID:22441309
- CXCL10 (C-X-C motif chemokine ligand 10): marker via orthology, IEA based on Cxcl10 (Rno)
- CCND1 (cyclin D1): marker via orthology, IEA based on Ccnd1 (Rno)
- ERBB2 (erb-b2 receptor tyrosine kinase 2): marker via orthology, IEA based on Erbb2 (Rno)
- HIF1A (hypoxia inducible factor 1 subunit alpha): marker via orthology, IEA based on Hif1a (Rno)
- CDK2 (cyclin dependent kinase 2): marker via orthology, IEA based on Cdk2 (Rno)

Disease: interstitial cystitis
A condition with recurring discomfort or pain in the URINARY BLADDER and the surrounding pelvic region without an identifiable disease. Severity of pain in interstitial cystitis varies greatly and often is accompanied by increased urination frequency and urgency.
Identifier: DOID:13949
Synonyms: interstitial cystitides; painful bladder syndrome; ulcerative cystitis
Parent terms: is a cystitis
